Organism: Homo sapiens
Source: Harmonizome
Disease-gene interactions from manually curated literature

Neuronopathy, Distal Hereditary Motor, Type V: GARS1, BSCL2
Cardiomyopathy, Familial Hypertrophic, 2: TNNT2
SPERMATOGENIC FAILURE 6: SPATA16
Protein-Losing Enteropathies: MC1R
Ectodermal Dysplasia 1, Anhidrotic: EDA
Charcot-Marie-Tooth disease, Type 2G: CMT2G
Mental Retardation, X-Linked 78: IQSEC2
ACTH Deficiency, Isolated: CRH, TBX19
Deafness, X-Linked 1: PRPS1
Ciliary Dyskinesia, Primary, 7: DNAH11
Mental Retardation, Autosomal Recessive 6: GRIK2
Myasthenic Syndromes, Congenital: CHRNG, SCN4A
Scaphocephaly, Maxillary Retrusion, And Mental Retardation: FGFR2
Platelet Glycoprotein IV Deficiency: CD36
Age-Related Hearing Impairment 1: ARHI1
Hyalinosis, Systemic: ANTXR2
Colorectal Cancer, Hereditary Nonpolyposis, Type 8: EPCAM
Diabetes Mellitus, Insulin-Resistant, with Acanthosis Nigricans: INSR
Hypercholesterolemia, Autosomal Dominant, 3: PCSK9
Methylenetetrahydrofolate reductase deficiency: MTHFR
Cystitis, Interstitial: CXCL9, CXCL11, CXCL10
Mediastinal Neoplasms: PTPN1
Dog Diseases: DNM1, COMMD1
NEVER IN MITOSIS GENE A-RELATED KINASE 1: NEK1
VENTRICULAR TACHYCARDIA, CATECHOLAMINERGIC POLYMORPHIC, 1, WITH OR WITHOUT ATRIAL DYSFUNCTION AND/OR DILATED CARDIOMYOPATHY: CASQ2, RYR2
Mesothelioma, Malignant: MMS, MIR126
Congenital contractural arachnodactyly: FBN2
Tick-Borne Diseases: RAPGEF3
Neuropathy, Hereditary Sensory And Autonomic, Type IIB: RETREG1
Sarcoma family syndrome of Li and Fraumeni: TP53, CDKN2A

Collection: CTD Gene-Disease Associations
